Organism: Homo sapiens
Source: Harmonizome dataset CTD Gene-Chemical Interactions
Set type: chemical
Association: gene-chemical associations by manual literature curation
Measurement: association by literature curation

Genes (7):
- ALOX12 (arachidonate 12-lipoxygenase, 12S type)
- ALOX15 (arachidonate 15-lipoxygenase)
- HSD11B2 (hydroxysteroid 11-beta dehydrogenase 2)
- PPARA (peroxisome proliferator activated receptor alpha)
- PPARD (peroxisome proliferator activated receptor delta)
- PPARG (peroxisome proliferator activated receptor gamma)
- VEGFA (vascular endothelial growth factor A)

Gene list: 12-Hydroxy-5,8,10,14-eicosatetraenoic Acid
A HETE that is icosa-5,8,10,14-tetraenoic acid substituted by a hydroxy group at position 12. It is a metabolite of arachidonic acid. (Chemical Entities of Biological Interest Ontology, CHEBI_19138)
Link: http://ctdbase.org/detail.go?type=chem&acc=D019377
